# Liver Hyperplasia

Organism: Homo sapiens
Source: Harmonizome dataset DisGeNET Gene-Disease Associations
Set type: disease
Association: gene-disease associations curated from genetic association studies
Measurement: genetic association by data aggregation from genome-wide association and other genetic association studies

overdevelopment or increased size of the liver, usually due an increased number of cells (Mammalian Phenotype Ontology, MP_0005141)

Genes (8):
- ARR3 (arrestin 3)
- CXADR (CXADR cell adhesion molecule)
- NR1I3 (nuclear receptor subfamily 1 group I member 3)
- PRKAR1A (protein kinase cAMP-dependent type I regulatory subunit alpha)
- CASR (calcium sensing receptor)
- PPARG (peroxisome proliferator activated receptor gamma)
- SPG7 (SPG7 matrix AAA peptidase subunit, paraplegin)
- TRIM13 (tripartite motif containing 13)

Link: https://www.disgenet.org/browser/0/1/0/C0345288
